Organism: Homo sapiens
Source: miEAA, GO Annotations indirect mature

microRNAs (3):
hsa-miR-1908-5p hsa-miR-199a-3p hsa-miR-199a-5p

microRNA set: lipoprotein particle (GO:1990777)
